Organism: Homo sapiens
Source: GeneSigDB
Tissue: Leukemia
Study organism: Human
Platform: affy_U133Plus2
Source paper: PMID 16778185, Table11

Genes (117):
FNBP1, NKX6-1, RP11-511I2.5, RP11-768F21.1, CYP27B1, GPM6A, SMTNL2, SLITRK3, PLD5, RAX, RP1-290I10.6, SYNJ2, ZNF516, PCDH19, TMEM196, FOXA1, HELT, KLF5, FADS3, ZFP36L1, NKX2-3, ZNF229, CYP1B1, ONECUT1, SOX9,
ZNF629, TFAP2A, BRINP2, SIAH3, DMRT2, NT5C1A, EPAS1, OTP, MINAR1, HCRTR2, EPHA10, HCN4, DLX3, TMEM39A, H4C13, MAFB, KLF11, RPP30, SYBU, RUNDC3B, FEZF2, COL14A1, DLEC1, SCG3, BMERB1,
ZNF565, CR2, LBX1, PCDH8, MLF1, RP11-107I14.1, NTN4, IRX1, RGMA, PCDHGB1, RP1-170O19.21, RP1-86D1.3, BMP4, MPDZ, HNF1B, GSX2, CXCL5, ELAVL2, CAVIN2, FGF12, ZFP37, JUN, HOXD10, BCAT2, PAX9,
TIRAP, ERAS, CFP, RP11-32K4.2, ISLR2, ERBB4, LHX4, GDNF, GGH, CNN1, SHC4, SHH, RAB3C, DUOX2, AL009179.1, AKAP12, FARP1, PDE4B, LMX1A, ZNF583, LHX9, ZNF610, VSTM2A, KCNAB1, TFAP2C,
RAB38, CHODL, ZNF215, MYOD1, FOXF1, GP5, KCNT2, TMEM51-AS1, PLA2G7, SP5, DCC, COQ5, AC010282.1, FOXD2, AC005281.2, SETBP1, ZNF483

Signature: Leukemia_Gebhard06_131genes
Table 1. Hypermethylated gene fragments in myeloid leukemia cell lines
